polyprenyl diphosphate synthase complex
Saccharomyces cerevisiae S288C, Gene Ontology annotations

A complex that possesses polyprenyl diphosphate synthase activity involved in the synthesis of the isoprenoid chain of ubiquinone whose length varies between organisms.

Identifier: GO:0032476
Parent terms: is a transferase complex
Child terms with annotated genes: dehydrodolichyl diphosphate synthase complex (3)
Aspect: cellular component
Evidence codes: IBA biological aspect of ancestor

Genes annotated directly (1):
- COQ1 (trans-hexaprenyltranstransferase): part of, IBA

Further genes annotated to more specific terms (3):
NUS1, RER2, SRT1
